positive regulation of response to salt stress
Aspergillus nidulans FGSC A4, Gene Ontology annotations

Any process that activates or increases the frequency, rate or extent of response to salt stress.

Identifier: GO:1901002
Synonyms: activation of response to ionic osmotic stress; activation of salinity response; positive regulation of response to ionic osmotic stress; positive regulation of salinity response; up regulation of response to ionic osmotic stress; up regulation of response to salt stress
Parent terms: is a positive regulation of response to stimulus; is a regulation of response to salt stress
Regulates: positively regulates response to salt stress
Aspect: biological process
Evidence codes: IEA electronic annotation

Genes annotated directly (1):
- flbD (protein flbD): involved in, IEA
